Organism: Rattus norvegicus
Source: Rat Genome Database Pathway Ontology annotations
Evidence codes: ISO sequence orthology

Genes annotated directly: ISO from SMPDB (33):
- Aqp1 (aquaporin 1)
- Aqp2 (aquaporin 2)
- Aqp3 (aquaporin 3 (Gill blood group))
- Atp1a1 (ATPase Na+/K+ transporting subunit alpha 1)
- Atp1a2 (ATPase Na+/K+ transporting subunit alpha 2)
- Atp1a3 (ATPase Na+/K+ transporting subunit alpha 3)
- Atp1a4 (ATPase Na+/K+ transporting subunit alpha 4)
- Atp1b1 (ATPase Na+/K+ transporting subunit beta 1)
- Atp1b2 (ATPase Na+/K+ transporting subunit beta 2)
- Atp1b3 (ATPase Na+/K+ transporting subunit beta 3)
- Atp1b4 (ATPase Na+/K+ transporting family member beta 4)
- Clcnka (chloride voltage-gated channel Ka)
- Fxyd2 (FXYD domain-containing ion transport regulator 2)
- Nr3c2 (nuclear receptor subfamily 3, group C, member 2)
- Scnn1a (sodium channel epithelial 1 subunit alpha)
- Scnn1b (sodium channel epithelial 1 subunit beta)
- Scnn1g (sodium channel epithelial 1 subunit gamma)
- Slc12a1 (solute carrier family 12 member 1)
- Slc12a3 (solute carrier family 12 member 3)
- Slc12a6 (solute carrier family 12, member 6)
- Slc14a2 (solute carrier family 14 member 2)
- Slc1a1 (solute carrier family 1 member 1)
- Slc22a2 (solute carrier family 22 member 2)
- Slc22a6 (solute carrier family 22 member 6)
- Slc38a4 (solute carrier family 38, member 4)
- Slc3a1 (solute carrier family 3 member 1)
- Slc3a2 (solute carrier family 3 member 2)
- Slc6a20a (solute carrier family 6 member 20a)
- Slc7a5 (solute carrier family 7 member 5)
- Slc7a6 (solute carrier family 7 member 6)
- Slc7a7 (solute carrier family 7 member 7)
- Slc7a8 (solute carrier family 7 member 8)
- Slc7a9 (solute carrier family 7 member 9)

Pathway: triamterene pharmacodynamics pathway
The pathway of triamterene-target interaction and of the biochemical or physiological responses to drug. The drug blocks the epithelial sodium channels and is used in the treatment of hypertension. Genetic variations can cause differences in the response of the organism to the drug.
Identifier: PW:0001792
Parent terms: is a triamterene drug pathway
